Organism: Homo sapiens
Source: ChEA3 tissue library, muscle
Content: genes co-expressed with the factor in samples of this tissue

Co-expressed genes (300):
ZNF562, ZNF780A, ZNF347, PUS7L, ZNF470, ZNF225, ZFP14, ZNF37A, ZNF382, LRRC57, ZNF557, ALG11, SFT2D2, CCDC30, HELB, CLN5, ZNF200, EFHC1, TEX9, PDE6A, NOPCHAP1, RP11-124L9.2, CA5B, LCLAT1, SMAD2,
CCDC171, ZKSCAN3, ALPK1, C12orf76, SPEF2, RPAP2, TPH2, NAPG, ZNF493, RP11-307A17.2, ZNF765, PDE12, ZNF37BP, SLC27A5, GPALPP1, OLA1P3, ZNF26, TBC1D32, ZNF788P, ZNF506, USP33, INTU, SLFN12L, SHPRH, AL023806.1,
PGBD2, SPTLC3, ZNF660, ZNF101, DDHD1, SLC14A2, FAM228B, NIBAN3, MMS22L, THUMPD1, PRDM5, TCAF2, MCM9, ZNF480, ZNF793, ZNF224, C4BPB, AC008072.1, ZNF471, ERVW-1, ZNF519, USP8, GALR1, CDKL5, WHAMMP3,
FAM221A, SSTR2, CCDC125, RAD51D, ATP9B, EFCAB3, SPATA6L, ZDHHC15, OR7D2, FAM227A, C2orf81, MTRFR, PPIP5K2, CYB5R4, KLRD1, FRK, ADGRF1, CFAP69, SRD5A1, ZNF527, CCDC148, KYNU, SLC35E3, RDH16, ZNF773,
KIAA1328, CEP43, RP11-74M13.4, PLEKHD1, RP11-455G16.1, PEX26, CA5A, ODF2L, CYP3A5, IGFL4, EFCAB12, MTO1, RP11-111M22.2, KIR3DX1, CCDC122, ACSM2A, UNC80, B4GALNT2, CCDC144A, POU5F2, GLB1L3, IQCF3, KIF6, STK33, FSIP2,
ADAMTSL3, RP11-169L17.3, WDPCP, REDIC1, MTAP, NPFFR1, CCDC144BP, ZNF829, ZNF8, WTIP, SULT1C5P, NME7, FBXO15, ANXA13, RP11-646I6.3, ZNF670-ZNF695, CCDC169, SCD5, C12orf60, RILPL2, ZNF675, ADH4, FAM241A, ZNF891, ZNF766,
FCRL5, ASB3, GSTO2, RASEF, TMEM106B, DELEC1, ZSCAN30, RP11-536C10.3, KPNA5, ZNF490, ANKLE1, ATXN3, PIK3C3, TIGD1, EIF4E, KIAA2012, XRCC2, ORC4, MCF2L2, SFXN2, FOXL2NB, PCDHA4, ACBD7, SHC4, RP11-10O17.1,
CTD-2554C21.2, ZNF717, TSPAN10, TRPM3, NXNL2, SULT1B1, UGT1A1, MIPOL1, ZNF585B, HSD17B2, RP11-226E21.4, DPY19L2P2, SLC22A25, SIGLEC8, TYW5, EYS, HLA-L, METTL8, IYD, ASTN2, IKZF3, HYKK, ZBTB8B, FMO5, TRAPPC3L,
NANOGP1, ADAM32, TMC2, DNAH7, ITK, MAGI2, WHAMMP2, RP1-76C18.1, HINFP, TMEM212, RP11-47I22.4, RP5-1000K24.2, AGO3, KRABD5, HLA-DQA1, RP11-749H20.3, ZNF430, EFCAB11, C8orf34, CRYBB2P1, ZNF713, ZNF445, PATE4, UTS2B, BLOC1S6,
GOLGA2P11, PPP5D1P, PRDM7, LINC02898, OPHN1, POTEC, TOR1AIP2, ZNF571, TBCK, TCF23, GFI1B, FAM47E, TMEM236, ZC3H11D, ALG9, NEDD4, CTD-2311M21.2, ANKRD36BP2, CYB5R5, AKR1B15, EFCAB6, RP11-386I23.1, CLLU1, APOL4, GK5,
SPINK9, FTO, KCNMB3, SCIN, EPPIN, TMEM45A, FAM120C, MGAT4C, SLC19A4P, AFG2A, CHP2, SACK1F, NWD1, DISP2, RNFT2, RP11-44F14.1, TPTE2P2, NOX5, IRAK1BP1, INO80C, TPK1, HTRA4, DNTTIP2, CSMD3, ZNF549,
TBC1D8B, PARP15, RP11-308D16.2, PDZD9, ABHD12B, SLC4A8, ZC3H12D, ANGEL2, MOBP, ACSBG1, RP11-9J18.1, FGF13, RPS6KA5, ARHGAP15, CFAP54, POC1B, DCDC1, PACRGL, GVQW1, HTN1, ZNF585A, AC073065.3, MAB21L3, ZFP82, KCNV1

Transcription factor: ZNF426 (zinc finger protein 426)
